# nerve (part 2 of 2)

Organism: Homo sapiens
Source: Harmonizome dataset TISSUES Text-mining Tissue Protein Expression Evidence Scores
Set type: tissue
Association: protein-tissue associations from automated text-mining of biomedical literature
Measurement: association by text-mining

Any of the filamentous bands of nervous tissue that connect parts of the nervous system with the other organs, conduct nervous impulses, and are made up of axons and dendrites together with protective and supportive structures. (BRENDA Tissue and Enzyme Source Ontology, BTO_0000925)

Genes, continued:
MEGF10 CADPS2 RALA PRDM8 CTTNBP2 DARS1 CHRNA5 DCLK2 LAMA3 PCDH10 PON2 KCNJ13 CNST BCAT1 TMEM245 PHF21A SIX4 OSM TGM2 PAK3 FZD10 KCNN1 IGFBP2 FGF17 SLC9A5
CYP2J2 PTDSS1 FBXO32 HHAT MAS1 NAA10 TLE4 ADCY5 MLYCD RGS10 GPR173 TAF1 NLN GDI2 ASMT RAB43 SKOR1 RIC8B CYP2D6 NSMCE3 TP53INP1 ATP2A3 ID4 SLC22A3 NAGA
SNRPD1 NCBP1 SYNCRIP USH1G SH2B1 INPP4A PLCD1 TAC4 EXOSC3 RAB24 DUOX1 CXCL9 ORAI1 GGA3 KCNG4 POU6F1 EXOC6 KCNK12 KCNH3 KCNS3 SMAD3 GGN KAT2B GAA GPR135
ARPP19 SPHK2 VAC14 USH1C HCFC1 AZU1 EZH2 TGFBR2 ARHGAP1 ADGRL3 HSPB3 EPHA2 LRRTM4 MAP2K7 SOX4 NPY1R ZPR1 NXF2B NXF2 KCNIP2 CELF4 CALCR GPC4 RBM4 SLC4A8
CDK16 STK4 SLC30A7 ULK2 PUM2 LDHA SERPINB6 CDAN1 ASPH RAPGEF2 SGCE OSTM1 PML CACNA1D TCF4 DYRK2 IGF2R JAKMIP1 CYP19A1 PABPN1 GDF2 DCN PLD1 CLTB TRAPPC4
TLK2 CA8 UST CNRIP1 ADAM9 FUT9 VPS72 CMA1 SNTG2 MYC ERG IGFBP5 PDE4D TMOD4 ENPP2 PHOX2B PRUNE2 SELENOW PTPRN CRHBP PIEZO1 BRD2 UBE4A THAP1 HMBS
GSTM2 SERPINA6 GRK3 TBX20 SOX6 RHOD HGS SRP9P1 POR SRP9 SYPL1 RHOA MACF1 ELSPBP1 EHF HSF2 SLC5A5 CFTR CHODL ADGRG1 DUOX2 LRFN2 PACSIN2 SEMA6D CALD1
ATP1A2 BIRC3 NADK MOB4 DPT UPF3B NALF2 NECAB2 DRG2 MEIS2 CCR10 KRAS ARNT TRARG1 VAMP4 LRP6 RPGR DPYS FARP2 STX12 LIG3 KL ATOX1 ARHGAP33 TYROBP
ALDH2 PICALM FZD2 PEPD VPS11 ACP2 FGF3 ADGRB2 HOXB5 SLC29A4 RNPEP PNP HLA-C MCPH1 SPTBN1 PEX5L FABP5 PDHX TMBIM6 SNTG1 LEF1 CTNNBIP1 CALN1 TAS1R3 RAPGEF1
AFP NOP56 CDH20 LYST NOX4 IFITM1 PYCR1 CNTN4 INPP5A CD9 UAP1 MICAL1 NIN CD6 SEMA4A GPR18 PLA2G2D NR2F2 SEMA4C NTN3 SLC52A3 SCTR FBN2 ENTPD3 HSPA1B
MVP PRB3 ATRN PKD2 NRG3 DPP7 PCM1 SLITRK3 SLC6A6 CD40 GPR88 SEPTIN6 CRAT TMPRSS3 CISH ACTA1 AKR7A2 NCR3 RGS12 DHRS9 ARHGAP35 CARF ENTPD1 ABCG1 SMARCB1
TACSTD2 FNDC3A CDK18 RPGRIP1L PRKAR1A ANXA4 SH3BP5 KIF21B ATP5PO SLC40A1 GNAS INSRR ACTL6B ALK WNT2 QRFP EVX1 CCNDBP1 CDH13 SYNGR2 KIAA0319L PARG SLITRK2 CAPN1 PTGER1
ARHGEF10 TRIP12 GATA4 TGM1 PLLP CCR3 CYP2D7 KIF15 PGLS MSMB HOXA3 BMP2K CD163 NUCLEOLIN PRICKLE2 PSMB4 MLC1 CRABP2 LAX1 ADAM28 EXOC7 TPM3 CXCL8 SLC16A1 SPART
CAPRIN1 NCKIPSD OSCAR IRX3 HNRNPK KRT20 TXNL1 TFG MTO1 ABCC1 IGLJ3 MAPKAPK2 PRSS21 RNF182 IGFBP1 KCNS1 FASN MARCHF5 NVL RANBP3 ALOX12 ZCCHC12 CTNNB1 C3AR1 DNAAF10
ATP5PF ADM2 KMT2A EDN2 GSK3A TNFRSF12A HVCN1 AIMP2 NMBR PPIG GTF2H2 GRIP2 MTHFR ASPM RIT2 CTDP1 SOX21 TMOD2 SPARC PPP1R15A OSMR ATG12 TREM2 NMUR1 NT5C2
FKBP5 VPS13A BTBD10 CLEC2A PLA2G7 CLCN2 TBCE ABCB1 MAP3K10 CYP2E1 ABR CYP2B6 SLC4A10 CUTA KLK15 FZD9 SLC12A9 PCDH7 BSG LRFN3 IGLV2-8 PKD1 UGT8 HMX1 ENPEP
IDO1 TTLL11 KIF26A NOCT TTLL1 FAM162A PPM1A GYPA CASQ2 R3HDM2 LGTN CTH MIB1 RPS3 AK6 G3BP1 EPHA1 DNAJA1 PCDHA1 KLK6 SHOX2 PRF1 TTLL6 ZYX AGPAT2
PRKACA CD22 AVPR1B CEP120 MRPL49 TBP PHF10 BMP8B TMPRSS5 SSTR5 ETV1 ZMPSTE24 APOA1 RBM3 RAB3D CLCN1 RANBP9 CYFIP2 CTNNA1 NPR3 NDUFA5 WT1 SEPTIN8 CBLIF LRIG2
FIS1 CAND2 ARSH SDK2 G6PC1 SCNN1A FOXO6 CHST10 TIMM23 FXR1 FBXO7 ADORA3 PIK3R3 PROKR1 WNK1 RPSA RGS17 CDR2L NPVF LIG4 XPR1 TCF12 NAB2 ACTN1 TMSB4X
YIF1B MIR212 HOXB8 PITPNM1 CDK7 GDF11 SURF4 LRIT3 TNPO1 LPO SH3GL3 CLEC3B HADH HK2 DYRK4 EWSR1 PANX3 DROSHA UPF1 E2F4 SLC25A18 PACRG NOSIP CYTH1 IQCB1
PRLHR LGALS7 PTPRG PDC HOMER3 PDPK1 STAT6 PRDM13 POU5F1 CXCL2 FOXI1 MRGPRX3 ATP6V0A1 PJVK NCKAP5L CCDC136 PDP1 SP9 CDK17 SLC31A1 PPP1R14A RAB3GAP1 NR2F1 ATP6AP2 HIVEP2
CNTN5 MAN2B1 BMPR1B ADCY7 EHD1 GRIK3 DCD PLA2G3 CFAP410 DVL2 ENOX1 S100A10 ANXA6 OPN5 CASQ1 SRGAP1 ADGRL1 CCDC85C CENPV SYT12 TMEM106B MMP8 LGI4 SELENOK BRWD1
ECI1 TRAF6 CELF2 MFGE8 ZC3H12D TSPAN7 TET1 PHB1 ST8SIA1 NMNAT3 GLRX2 SCOC SAMD4A HSPG2 PEG10 KRT15 CD86 NUP62 ITPKB GSTM1 ILK DOC2A FBXW9 SNORD118 TOE1
DSP PSD4 RLIM NTN4 AK1 ZNF423 FAIM GJC3 SCFD1 NUMA1 DMRT3 VAX1 GABRA2 SEC24D EP300 MYH10 SSH1 IRX2-DT ESCO2 RASD1 FBL CRABP1 BAD HTR1D ICA1
ICE2 MARK4 CDK20 DRD5 ACO1 USP9X ZNF484 KRT8 NR2C2 IRF1 PPARD CD99 PLCL1 TBCD REG3A PIP5K1C UNC119 CKAP2 OLFM2 SUCNR1 C3 SEPTIN11 RAB5A AP4B1 SEPTIN4
DYNC1I1 CD24 SOS1 EXOC3 EIF2AK4 FRAT1 GPR3 AKT3 SESN2 PRODH SLC6A5 IDS KLHL17 SLC25A20 SRI ACP4 HM13 ATP2A1 UCP3 PRPH2 RESP18 TNNT2 PLEKHG5 ZDHHC2 TRIM9
RASSF3 BMPR1A WASHC5 MAFB RTKN OPCML FKBP8 NFIA FFAR4 SLC17A9 PLXDC1 PRKD3 PARL RARA NXPH3 MAF CYP4F22 CNTN3 SYT11 IL34 NEU1 H2AC18 H2AC19 PDLIM5 H2AC20
AGAP3 NOX3 SLC3A1 ERCC5 PRP4K PLK4 C7orf57 SAA1 TAS1R1 METTL4 TOP1 LARGE1 SPAG11A WIPF2 EXTL3 RRM2 CYTL1 BGLAP PRICKLE1 ACD SKP1 SEMA5A S100A9 TFEB NUDC
ACRV1 LMAN1 ADCY4 GCGR TNXA PATJ TXNRD2 TNXB NAP1L2 SLC44A1 GAB2 ADIPOR2 ANXA1 CDC20 LPL A1BG PKP4 NR1H4 ARHGAP17 HHIP ZKSCAN7 GABRG2 TLK1 MACO1 CDON
U2AF2 SYCN TPI1 PKD1P6 WNT2B QKI DHRS4L1 GSKIP CINP TERF2 CSF1R CERKL LIMK2 FKBP1B MKI67 CKM TAL2 TTYH1 RAMP2 TEF ZEB2 SELENOM HDGF RFXANK THRSP
MADD DYNLRB1 PSMA2 DCHS1 MSRA CHRDL1 ABCA4 PRKG2 MMP7 LRRTM3 RAG1 IGFBP6 SIAH2 RGS3 PRSS50 HAX1 GAK ZNF804A BNIP2 SERPINI1 LMNB2 BLOC1S2 TOB1 DLAT PRMT1
PDE6C SIN3A NELFCD SLC23A2 PPM1F THBS4 RXFP1 MMP10 NR4A1 RNF11 HSD17B4 S100A5 CCND3 SCN4B XRCC1 KLK4 ARG1 ADGRL4 LRRC4C SLC5A4 CKMT1B CDK5RAP2 SEMA4G FLNC ADGRB3
NME1-NME2 CRB1 GDF7 ARHGEF6 NR4A3 PASK ZIC4 LY6H ACLY ROBO4 STK39 IREB2 PALS1 APCS RGMB ADSL VPREB1 ACTN4 CAMK2N2 GLA HEY1 GPR35 SETDB1 MYT1 CNKSR2
NONO MAX ZIC5 CD55 C1QL4 YWHAG KLK7 CPLX4 AGRN RAP1B SPHK1 ZBTB20 CLTC ADAM22 S100P CYTH2 HSPBP1 DOCK11 FGF7 RHBDL1 HPGDS CERK CDKN3 IQSEC2 RRM1
PHF8 CPAP EPHB4 ZNF677 NUTM2F NUTM2G DNAAF9 SPOCK2 GDF15 VN1R2 VN1R4 CELF1 SHC4 DAB1 SCRT2 HSBP1 S100A4 UPF3A MIR133B CREB3L1 CXADR MAEA ABCG2 MAP7 P2RY11
NPFFR2 PPAN-P2RY11 RIGI CKAP4 MT2A UBD HSP90AB1 TXNRD1 CDKL2 IL3 RAX2 CCL13 MRE11 VSTM2L SLC25A14 PMP2 ESAM SERPINC1 NRSN1 TFB1M GM2A CTXN1 BMP5 RPTOR SOX13
NUBP2 PLPPR4 ARVCF SPAG11B CYBA ETS2 SEMA6B P2RY14 SLC6A17 IFT88 SPRED1 FGF11 TSNAX ZNF345 TTN ACRBP THPO MRI1 NOX1 NFIL3 RXRG NAMPT RAG2 STMN4 CHRNB4
ARF4 EPHX2 ASPNAT TCF3 GNAT1 RAB10 CHST3 PRMT2 TFAP2B TLR7 FZD8 PAPSS1 LRP4 CHRDL2 MAP4K5 SOD3 BTC PTHLH GHR SLC12A2 PURA PRC1 YARS1 RPL13A SLC36A4
HNRNPF PRSS3 DDX47 WDHD1 ZNF185 STAT5B ALDH1L1 NPAS2 CACNA1C IQSEC3 PAGE5 ARMCX3 CCS RIC8A HSD17B6 LGI2 WHRN PLPP6 ABHD12 PIRT RBPJL INVS RPL4 EGLN3 CDIPT
CHM ACVR2A FTMT TOMM20 SMURF1 TTLL7 CDK6 HLA-DRB1 INSC PIP4K2A DCP1A CEP290 LILRA6 NFATC3 GPRASP2 KRT14 ADRB3 DLX3 HIPK2 MICU3 DLL4 CCL4 CHMP4B LPAR5 SLC39A12
VDAC2 CYS1 FRZB RTP2 KIFBP ONECUT2 IRF2BPL CLASP1 STAT2 MIR210 COPRS LDB2 SLC35D3 ILF3 EYA2 ATAD5 AUTS2 EVI2A RNF135 ADAP2 PDGFRL EYA4 TXLNA BNIPL KPNB1
FA2H PREX2 PTP4A2 PAWR PITPNM2 SUZ12 ASMTL IK HMMR RSPO2 TRANK1 ANO8 NIPSNAP1 AURKA ZMYND19 DCANP1 PSMC3 H2BC21 LUZP6 LAMA4 MICAL3 SON PBX3 LPIN1 KCNK5
TPD52 CXCL17 USPL1 TCTN2 MIR223 MIER1 LINGO3 TPX2 MEGF8 MIR4315-2 MIR4315-1 MIR10B MEGF11 PAK2 ITGB8 IRGM CCT7 RREB1 ZFTRAF1 LINGO2 DACH1 IGSF8 KIT MPZL1 CCL26
CNGA1 NFKBIB SETD1A ONECUT1 TTK SNX15 NRAS CEMIP2 IRX5 ABI3BP PRKCA OR6Y1 PSMD13 MIR21 NDUFA12 TWIST1 GNB3 INSL5 PCDH9 WDR11 NECAB1 UMODL1 SNX9 CAMSAP1 B3GNT1
MTMR10 KIF20B ARPC3 KLK9 ONECUT3 PACS1 MIR146A ANKRD2 ATAD1 TRIM17 LPXN DHX29 MLANA C4B CABP2 OTUD7A CDH10 PRKAA2 CIRSR PHACTR3 EMP3 AKAP10 AFG2A ASIC4 DYNLT4
OR3A1 GPR12 IFT57 C1QC GMDS ARL6IP5 MLF1 EBF3 CHST11 SSPOP SPATS2L TSC22D4 PEX1 BIN3 CRIM1 ASXL1 ARK2C RASD2 AVPR1A PDCD4 NPDC1 KLF6 MNT PARP16 MPP4
ADAM21 OR2W3 WDR1 RPL10A NXNL2 TPBG PLCXD3 HLA-A TNK2 GNG13 PRCD TRBC1 CYP27B1 PIK3CB ANXA3 IRX1 PRKAA1 DARS2 ABHD16A CD2BP2 RAB11FIP4 IPCEF1 PPP4R2 SLC7A4 TGM5
BCLAF1 EREG DNAJC28 STARD6 OR4N4 CPNE4 ABLIM1 PPARGC1B SHISA9 EFR3A PDE9A ZNF385D NHERF1 MARCKSL1 BLK PCSK6 DPY19L1 GNAO1 ERF RAP1GAP2 LSM10 FRMPD2 ARHGAP26 LMLN ETV3
BAG6 AATF ATXN1L TAOK2 PTOV1 TXLNG SPAG1 SOCS1 TPT1 LIN7B GUCY1B2 GUCY1A2 SNTB2 PRPH SLK LAMC1 PHEX ESYT1 RNF139 HLA-DRB4 EPGN C1QA C1D MKS1 CFHR1
EBF4 TSPAN5 FRMD7 GUCY2F ALG10B CDC42BPG NECAB3 PNPO RPE GJA8 LRRC3B GPC5 COL7A1 GJA9 NDUFA9 CRNN PCDHA10 EML5 REG3G TUBA8 KPNA3 ANO3 PEX6 NCLN IGSF9
RP1L1 CAMSAP3 NAALADL1 FXYD7 HS1BP3 KIF14 CRIPT LYPD6 BEST2 NEU4 DGKI SQOR OR1D2 STK36 SETD2 FEM1C EXOC8 MTMR11 STAC2 ATG14 ERMN LY6D ALDH4A1 TRGJP2 PLEKHN1
MTNR1A NXNL1 LAMA1 KCNV1 NHLH1 MEGF9 KRT73 RASGRP1 EIF4A2 GRK6 VPS18 KCTD8 ASTN2 PDE11A TST ELOB FERMT2 CACNA2D3 ACCS RTP1 MINK1 TMEM237 WIZ HYAL2 ARL2
HSPA1L GDF6 PUS10 UFL1 MORF4 BIK KCTD11 IFT140 IFT52 PGD STAM C2CD4A ENSA GBX1 AIPL1 IVL PCDH20 TMEM51 NPHP1 MXD4 SCIN NENF SPMIP8 KPNA1 JPH3
PLXDC2 GJA10 NDST4 DDB1 FDPS GNG3 HTR6 AMY1C AMY1B ZDHHC9 AMY1A SHROOM3 ORC3 FAT2 CYP27A1 UBL7 SLITRK5 PIK3R2 PPP1R14C CACNA2D1 WWOX FOXJ3 CELSR1 IGSF6 YY1AP1
NKX6-3 TAGLN SNTB1 SLC2A4RG GPSM2 TRIOBP CXCR6 GPR68 PRR15 PBX1 FOXR1 PMM2 DDX53 NKX6-1 ARHGEF3 RIDA AKAP9 LCMT2 TSEN34 DBNL CAPS CDC37L1 PKDREJ FGFRL1 FGF12
TRAPPC9 INSL3 FXYD3 GPR119 KRT74 PROX2 LINS1 VPS41 APOA4 DLGAP3 NXPH4 JTB KRT33A GUCA1B PSG3 SALL1 FAF1 PPP1R1C FBXO45 VRK3 MAPK15 SLC22A9 PFN3 ADAMTSL1 DACT1
GBP3 CISD1 SYNDIG1L SLC22A11 SNTA1 TRIB3 HOGA1 CTXN2 SCLT1 PRPF40A DVL3 USO1 MRGPRF NSUN2 HERC3 IGLV1-51 PPT2 AMHR2 TSEN2 TSC22D1 SCAND2P KCNAB3 ADGRA1 CHRNA3 POU2F1
ST6GALNAC5 MED6 H2BC11 MYO3A ASIC5 ANKRD11 TFAP2E TMEM38A AQP6 CXCL16 WNK2 LTA4H PROCR SPRR2A IGLV1-50 ZNF385A BTRC FOXN2 CLIP3 FOXS1 LMTK2 ABTB1 ZDHHC13 MAB21L2 ADAD1
HYLS1 STK33 LRRC25 WLS KLC3 SLC9A1 MTCH1 ZNF354B CRBN MICU2 SAMD1 KRT71 UTS2R KIRREL1 RNMT XYLB OFD1 PHIP BMP3 KRT12 MPPED1 PALLD ELOVL4 SNX3 FAS
PEX19 AGAP1 PKDCC DNAJB2 TAF9B MAP3K6 MCM2 IFITM2 SIX5 POMP PHAX FBN1 KCNK1 KIAA0586 USP46 NOL9 LPCAT3 FBN3 KRT72 ARR3 PSMD9 DDX52 ZNF521 MTCH2 YIPF1
GBA2 EFEMP1 ZC3H14 MED27 PTCH2 HOXC6 FOXA1 ANKRD6 EMC7 GRXCR2 GRAMD4 KLRG2 RCHY1 MTNR1B SCAMP5 CLEC2L TPRA1 ARL6IP1 CFP FOXRED2 PITPNA ISLR2 FBXW5 IGSF9B TPRKB
RAB15 DXO KCTD18 SDHAF2 MOGS BOD1 ARFIP2 PIK3CG SRL B9D2 LSM11 DAGLB PIGY LRRN2 PDE7B KCND3 LINGO4 DUSP3 GTF3C5 LANCL1 PGBD5 MCM7 SNX17 RIMKLA KRT84
DGKG AFF4 LTK SPSB1 DLX2 VCX3A G2E3 EPX SPECC1 PPM1H GPR45 HYCC1 PODXL2 PPP2R5D ADPRH LINC02914 A2M SDCCAG8 TSEN54 SQLE SPOCK3 RAB6A MRGPRX4 CLDN19 PRKCB
PLA2G12A IGFBP4 PGBD3 GLRB TP73 FZD7 SUCLG1 KCNK17 RHBDL3 ATXN2L HOXD4 NRBP2 CFAP97 ARFGAP1 LMO1 CDV3 SYT14 TTC8 CCL15 HOXC5 CDH22 DNAJA2 GLI4 IDI1 RETREG3
FRS3 DNAJC11 LRRC41 AK3 RBM45 FGF19 USP30 VRK1 N4BP3 OR51E1 CD207 SNRPD2 SNX2 CFAP100 ZNF699 TSSC4 AGPAT4 TBCB HOXD8 CMC2 HOXC10 POMT2 ZC4H2 LMBRD1 SENP1
PHF12 DDX24 NKD1 COL4A1 UNC119B IL15RA CHAC1 KCTD20 TSPEAR EPYC MYPOP ANO6 NOL12 RPS6KA6 ASIP HAVCR1 SYT17 IL31RA AKT2 UGP2 SIN3B ALPK1 SNX12 UBL3 NCF4
P2RY12 PDE6G TNIK CDH15 GRK5 KRT86 GUCY1A1 PPP1R3A SMNDC1 CREB3L4 SRCIN1 JMY SYF2 HEPACAM CACNG5 EFHD2 RGS1 CDH5 RASGRP4 HACE1 MED14 NDUFB1 WDR81 SMAD9 GNB4
PBX2 PPM1G CAPZA1 MARS1 SPAM1 KRT83 DNPH1 POLE BAIAP3 ARL15 CNTNAP4 SYTL4 ATP1B2 DISP3 KNCN ELOA C5 SDK1 DYNC1LI2 SLC5A3 SPPL3 FBXO3 BMP10 ATP5MC3 XRN2
AOC2 DAB2IP GPR37L1 POLM HLTF ADD3 PSME2 ANKFY1 TET3 TBX10 TAF4 ERCC6 GUCY1B1 PPP1R16B CITED2 CDH16 RBM17 DNAJC14 SLC22A20P SLIT1 KAAG1 TAX1BP3 LMCD1 SCO2 TMEM59L
HOXC9 TRHR GOPC HOXC4 ELK4 HP1BP3 ANP32E HDGFL3 MAB21L1 TACC3 MAMSTR B4GALT6 UNCX WDR36 SH3RF2 DKK4 THOC2 RNF41 CRTAM SYT15 UBR7 MAP4K2 IKBKG PDE6A HOXC8
ZFP62 DCP1B PXDNL BAG5 SOST CEP170 TENT2 MSMO1 PRDM10 PLCB3 PLAUR GPRC5B MC5R ITGA8 UBE3C CROCC SNRPB2 YIF1A CSNK2A2 ALDOC PRAF2 BLCAP SOX8 MYL12A AGBL4
TBC1D5 DDX17 CYP26B1 MAPK8IP2 LLGL1 RAB7A SPINK1 IGFALS GDAP1L1 RIMKLB AQP11 AURKC CATSPER2 STRC SUPT5H STRCP1 GABBR2 COL1A2 REEP2 HNRNPH3 CHPT1 NACA3P ADGRG6 H1-4 CLDN9
INHA SH3KBP1 RUNDC3A TPST1 CYB561 FAT3 KRT19 CLIC6 MIOX BLOC1S5 ZACN SLC25A22 GRINA PDE8A MYH1 DNAJC3 AMIGO2 RBPMS BEND5 TNFAIP8 SGCZ GP2 B3GALNT1 POU6F2 KCNIP1
SEMA4B B3GALT6 MPRIP HAAO RINL DDT IRAK1 TCF15 DMBX1 TENT4A PGAM5 DIAPH2 ABT1 CDSN SGK2 GJA3 SATB1 GPR155 VPS33A RTTN RPP25 PARP3 RNF25 GNAT2 CLINT1
MTSS1 CEP131 TGIF2 LEMD3 LRIG1 GGT2P SMARCD3 PDHB ADAMTS2 GCFC2 TMOD1 KHK MST1 RAB4B CAVIN1 CHIA SHD SEPTIN14 SERPINA13P PTX4 TEX2 FOXN3 GP1BA ZMYND10 CLDN3
MARVELD2 RHCE CDKL3 GC ADCYAP1R1 LMO3 MARCHF3 MAPK6 CLP1 PSMB9 MAP4K1 WIPI1 ARFGAP3 DOK6 CSNK1E ZNF197 CXCR5 FRRS1 MLLT6 MYO1H YTHDC1 SSNA1 SUN3 ADAMTS1 FBXO38
GTF2IRD1 MMP24 PTCHD3 FGF16 CLMN KRT13 SESTD1 TOM1L1 WDFY1 IMPDH1 USP39 NACA PRDM1 TIMM8B CEPT1 RWDD3 SNRPN CSDC2 CLEC4A RIPK3 UPK2 MYH4 DAPK1 CXXC1 AARS1
CH25H RPAP3 MED18 TOM1 CHMP2A JAM3 CPEB2 TYRL KLC2 TRMT1 TUBB2A TPPP3 SORBS3 USP5 CDC42EP4 SFI1 CEP152 PTPN5 SNX18 MSH3 GAB1 KLHL20 SPTBN5 NUBP1 SLC22A17
AK2 ATP6V1E1 PPEF2 UGT2A1 SERINC2 CLCN7 SH2B3 ACSBG2 MED21 KRTAP1-3 SLC39A3 VPS52 HTR7 ZBTB14 LAMA5 CHRNA9 OTUB2 AREG DYNC2LI1 CDKN2C PPP1R1A CRYBB2 FUT1 MC2R NPR2
SLC10A6 ADAMTSL3 PDPN SUFU ANXA9 H3C13 H3C14 H3C15 CYB5A DSCC1 HACD1 KRTAP1-1 SRGN ATMIN ATL3 DGKA COL4A2 CDC42EP3 FANCB MMP1 ITPK1 ARIH2 CYC1 APOL3 PPFIBP2
IL17A SNRK OPLAH STX6 SLC39A4 SYNJ2BP ARHGEF2 SLC4A7 ARHGAP22 NTAN1 USP19 MATR3 TMBIM4 RAD50 DBT ZIC3 GABRG1 PGM1 HLA-E NDUFB8 AKAP6 DBR1 WDR13 MIA3 PREPL
FLT4 BTBD9 SNRPA SLC39A7 NAP1L5 DUSP2 KLK2 GLRX SCYL1 SLC26A11 DNASE1L2 HSPA12A RHD PGLYRP3 MAGEA4 RNASE3 SLC30A4 STXBP5L SCAMP3 ZNHIT2 IFT54 SEC24A SFTPA1 PJA1 PSME3
FBLN2 LAMC2 HOXB3 RCOR2 STAB2 CCL23 NR1H2 CARM1 GOT1L1 CETN2 TBL1X NDRG3 PATE1 ROM1 RNF31 CDC50A GIN1 TTBK2 PELO PCBD1 ATXN10 MESP2 SCNN1B PSMD7 VAT1
CDC27 CCT4 GRXCR1 HNRNPH1 SLC36A2 PLCH2 GORAB MCF2L ADGRV1 TRAF2 EXT2 SH2B2 STRADB LPAR4 DNMBP TCERG1 GNG2 VCX BBS7 TMCC1 SELENOH EPS15L1 CERS2 IFNAR2 UNC50
TYRP1 AMACR CCT8 NEURL1 VCX2 AQP8 ABCD4 DOP1B DDO AKTIP HSFX2 HSFX1 NOC2L NACC1 GSTT2 STEAP2 RRAD NLK TFEC HOXD13 RASGEF1B CACNB1 KHDRBS3 PTPRM UTS2B
SLC9A7 DRAM1 KCTD15 H1-2 VGLL3 AMD1 VCX3B TFDP3 GSTT2B HAVCR2 SLC26A4 ADAM2 FEM1B SPRY4 GNAL CST4 NNMT CLCN4 EDDM3A FBLN1 COL8A2 GCAT CDK2AP1 DOK5 IFIT2
DDX6 FXYD6 ZNF266 TGM4 PEX13 PDLIM3 PAX8 SLC6A8 CAGE1 KLF9 GABARAPL2 UACA FH MED17 KCNH4 EVL MLH3 MT1B SLC25A23 DOCK6 SMAD5-AS1 DNAAF11 CER1 MYO1F CES1
CHRNA2 TBL1Y TANK HAGH ERP44 EED EMILIN1 ITGB4 TRPM2 ZNF224 REXO1L1P CYP7B1 FOXP4 OLFM4 VDR SLC8B1 PPA1 AEN TCIRG1 CCNB3 GABRA3 IRF3 FLRT2 USH2A TSHZ1
ERP29 GNRHR2 TAAR5 CAMKK1 LCA10 KRT81 GALE MAST4 HNRNPM CDC16 PTPN22 SMARCE1 SLC41A1 KCNT1 SLC29A2 B9D1 COL19A1 HMGN3 CORO1C DYM ARHGAP44 H1-5 WNT9A CMKLR2 SLC25A37
SH3GLB1 CDK12 CBR4 C12orf57 CNNM4 TSR2 CAMTA1 CDK5RAP3 CHORDC1 CNOT1 PLSCR3 ZFP64 RERE VGLL2 TIAL1 UFM1 IL16 AQP12A TTC34 ACSM3 UBE2D3 PGM3 PIR NOB1 DDIT4L
NDUFAF2 RALB PKNOX1 VTA1 HECW1 ANKH GJA5 HOPX NDUFA1 DGUOK HOXA4 CHRNB2 CCT3 PSMC1 CPA1 CHML CXCR1 PDSS2 CDH18 PDLIM4 POU2F3 SGMS2 CIZ1 UBE2M TTC3
SF3A2 FAM107A ALDH1A3 XDH TMEFF1 CACNG1 PIP5KL1 ARPC5 XAF1 THTPA PPP1R9A KAT6B GADD45G MVD AHNAK PTPRU CHMP3 SMARCAD1 CCNG1 MED15 GPR139 DMPK TYK2 CAPZB DGAT1
TMPO PIK3CA SLC7A6 NDUFB9 B3GNT3 C2CD5 GPR50 NDUFAB1 GIPR MYBL1 TOR3A ATP6V1B2 DFFA OCA2 OTOS WIF1 ALAS2 SCAMP1 GCKR TMIE CAPN6 TADA1 ZFHX2 OLFML2B PCDHB1
RAB39B FGF6 MELK POU5F1B FOXRED1 SLC9A6 PPP1R2 DYRK1B TRAP1 UBIAD1 PLK3 AMBRA1 CADM2 CERS1 LRFN1 NEDD1 GABRB3 TBCA ALX4 ACOD1 DKK2 SMCO4 RBSN ARHGAP4 DKK3
NCOR2 CASS4 ITIH4 MALL LRBA BRSK1 CLASP2 PEA15 MAFG NDRG4 TEN1 SLC10A1 CORO1B KHDRBS1 GIGYF2 STRADA NAB1 THBD INTU SLC6A11 IQGAP1 BID MKLN1 CDIP1 CCL21
ANTXR1 PIP5K1A HFE SLC45A1 LDLRAD4 TRO SC5D ACVR1C DLGAP2 ADIPOR1 OMA1 SIK3 C1QL3 PTPRN2 NFKBIE PARD3 UBL5 CSNK1D F12 DIO1 TMX1 CTBP1 GPR4 CDH12 TNS2
GPR79P NET1 FLI1 ELMO1 OPN3 BHLHE40 GPC3 PDZRN3 TMEM259 PLEKHB1 KCTD16 CCNC FRMPD4 ZNF48 ZNF525 MTX3 KYNU SIX2 USP9Y EIF4EBP2 ZFYVE9 ANGPTL4 SESN3 NDUFV2 H1-0
DTX1 S100G ZFHX3 CCM2 TICAM2 SCAP TRPV6 LDHAL6A HMX2 VAV2 SLC23A1 SFRP1 SLC7A3 NELFB CEP162 TFCP2 YES1 TRIM63 PRKCZ PACSIN3 MGAT5B AOC3 PRG4
